Organism: Homo sapiens
Source: Enrichr library TRRUST Transcription Factors 2019
Set type: curated targets of a transcription factor
Resource: https://www.grnpedia.org/trrust/

Genes (9):
- CLU (clusterin)
- EZH2 (enhancer of zeste 2 polycomb repressive complex 2 subunit)
- ITGAV (integrin subunit alpha V)
- ITGB3 (integrin subunit beta 3)
- MMP1 (matrix metallopeptidase 1)
- SFTPD (surfactant protein D)
- IVL (involucrin)
- GCLC (glutamate-cysteine ligase catalytic subunit)
- PLAUR (plasminogen activator, urokinase receptor)

Gene list: FOSL1 human
